Li-Fraumeni syndrome
Xenopus laevis, Alliance of Genome Resources disease annotations

A syndrome characterized by autosomal dominant inheritance of increased risk of developing several types of cancer, including breast cancer, osteosarcomata and soft tissue sarcomata.

Identifier: DOID:3012
Synonyms: LFS; Li-Fraumeni familiar cancer susceptibility syndrome; sarcoma, breast, leukaemia and adrenal gland syndrome; sarcoma, breast, leukemia, and adrenal gland (SBLA) syndrome; sarcoma family syndrome of Li and Fraumeni; SBLA syndrome
Parent terms: is a autosomal dominant disease; is a Hereditary Neoplastic Syndromes; is a DNA Repair-Deficiency Disorders
Child terms with annotated genes: Li-Fraumeni syndrome 1 (2); Li-Fraumeni syndrome 2 (1)
Evidence codes: IEA electronic annotation

Associated genes (2):
- tp53.L (tumor protein p53 L homeolog): implicated via orthology, IEA based on TP53 (Hsa)
- tp53.S (tumor protein p53 S homeolog): implicated via orthology, IEA based on TP53 (Hsa)

Further genes annotated to more specific terms (1):
chek2.L
